Organism: Sus scrofa
Source: Gene Ontology annotations
Aspect: biological process
Evidence codes: IEA electronic annotation

Genes annotated directly (1):
- NFE2L2 (NFE2 like bZIP transcription factor 2): involved in, IEA

GO term: positive regulation of glutathione biosynthetic process
Any process that activates or increases the frequency, rate or extent of glutathione biosynthetic process.
Identifier: GO:1903788
Synonyms: positive regulation of glutathione anabolism; positive regulation of glutathione biosynthesis; positive regulation of glutathione formation; positive regulation of glutathione synthesis; up regulation of glutathione anabolism; up regulation of glutathione biosynthesis
Parent terms: is a positive regulation of biosynthetic process; is a regulation of glutathione biosynthetic process
Regulates: positively regulates glutathione biosynthetic process
